Set: snorna
Species: Homo sapiens
Database: Harmonizome dataset GeneRIF Biological Term Annotations
Set type: biological term
Association: gene-biological term associations from literature-supported statements describing functions of genes
Measurement: association by literature curation

Genes (10):
COIL NSD2 NUDT16 PHAX RRP9 SCARNA15 SNORD115-1 SNORD3A SNORD50A XPO1
